Organism: Arabidopsis thaliana
Source: Gene Ontology annotations
Aspect: biological process
Evidence codes: IEA electronic annotation; IGI genetic interaction; IMP mutant phenotype

Genes annotated directly (13):
- APC10 (anaphase promoting complex 10): acts upstream of or within, IMP PMID:19336465
- APC6 (anaphase promoting complex 6): acts upstream of or within, IMP PMID:19336465
- AT1G63100 (GRAS family transcription factor): involved in, IMP PMID:36451535
- AT4G36860 (LIM domain-containing protein): acts upstream of or within, IGI with DA1, DAR2 PMID:25757472 | involved in, IMP PMID:25757472; IEA
- CDKB1;1 (cyclin-dependent kinase B1;1): involved in, IMP PMID:24123248
- CDKB1;2 (cyclin-dependent kinase B1;2): involved in, IMP PMID:24123248
- DA1 (DA1): acts upstream of or within, IGI with DAR2, AT4G36860 PMID:25757472 | involved in, IMP PMID:25757472; IEA
- DAR2 (DA1-related protein 2): acts upstream of or within, IGI with DA1, AT4G36860 PMID:25757472 | involved in, IMP PMID:25757472
- FLP (Duplicated homeodomain-like superfamily protein): involved in, IMP PMID:24123248; IEA
- MYB3R-4 (myb domain protein 3r-4): acts upstream of or within, IMP PMID:20018666
- MYB88 (myb domain protein 88): involved in, IMP PMID:24123248; IEA
- RBR1 (retinoblastoma-related 1): acts upstream of or within, IMP PMID:16361519 | involved in, IEA
- RRG (sporulation protein (DUF155)): acts upstream of or within, IMP PMID:21984726

Genes annotated directly: involved in, IEA (14):
- AT1G07500 (uncharacterized protein)
- AT1G08180 (cyclin-dependent kinase inhibitor)
- AT1G10690 (cyclin-dependent kinase inhibitor)
- AT1G51355 (cyclin-dependent kinase inhibitor SMR3-like protein)
- AT1G60783 (cyclin-dependent kinase inhibitor SMR2-like protein)
- AT2G37610 (uncharacterized protein)
- AT3G20898 (uncharacterized protein)
- AT5G02220 (cyclin-dependent kinase inhibitor)
- AT5G02420 (cyclin-dependent kinase inhibitor SMR3-like protein)
- AT5G40460 (cyclin-dependent kinase inhibitor SMR3-like protein)
- LGO (LOSS OF GIANT CELLS FROM ORGANS)
- MYB100 (myb domain protein 100)
- MYB22 (myb domain protein 22)
- SIM (cyclin-dependent protein kinase inhibitor)

Further genes annotated to more specific terms (11):
CR4, DEL1, DEK1, CCS52A2, HPY2, SMT2, GTL1, ICK3, MEE22, ERMO2, ABP1

GO term: regulation of DNA endoreduplication
Any process that modulates the frequency, rate or extent of DNA endoreduplication.
Identifier: GO:0032875
Synonyms: regulation of DNA endoreplication; regulation of DNA re-duplication
Parent terms: is a regulation of cell cycle process; is a regulation of DNA-templated DNA replication
Regulates: regulates DNA endoreduplication
Child terms with annotated genes: negative regulation of DNA endoreduplication (7); positive regulation of DNA endoreduplication (6)
